Organism: Mus musculus
Source: miEAA, miRTarBase mature

microRNAs (3):
mmu-miR-1955-5p, mmu-miR-329-3p, mmu-miR-362-3p

microRNA set: Rbm48
